GOBP_ELASTIN_METABOLIC_PROCESS
Homo sapiens, MSigDB 2026.2.Hs, GO biological process

elastin metabolic process

Exact source: GO:0051541

Members (5):
HIF1A MIR181B1 MMP12 CTSL CST3
